Organism: Rattus norvegicus
Source: Gene Ontology annotations
Aspect: molecular function
Evidence codes: ISO sequence orthology

Genes annotated directly (1):
- Kat2a (lysine acetyltransferase 2A): enables, ISO

GO term: peptide glutaryltransferase activity
Catalysis of the reaction: glutaryl-CoA + L-lysyl-[protein] = CoA + H+ + N6-glutaryl-L-lysyl-[protein].
Identifier: GO:0106228
Parent terms: is a acyltransferase activity, transferring groups other than amino-acyl groups
Child terms with annotated genes: histone glutaryltransferase activity (1)
